Disease: intracranial sinus thrombosis
Species: Xenopus tropicalis
Database: Alliance of Genome Resources disease annotations
Description: Formation or presence of a blood clot (THROMBUS) in the CRANIAL SINUSES, large endothelium-lined venous channels situated within the SKULL. Intracranial sinuses, also called cranial venous sinuses, include the superior sagittal, cavernous, lateral, petrous sinuses, and many others. Cranial sinus thrombosis can lead to severe HEADACHE; SEIZURE; and other neurological defects.
Identifier: DOID:3572
Synonyms: cerebral sinovenous thrombosis; Cranial Sinus Thromboses; Cranial Sinus Thrombosis; Cranial Venous Sinus Thrombosis; CSVT; Intracranial Sinus Thrombophlebitis
Parent terms: is a intracranial thrombosis
Evidence codes: IEA electronic annotation

Associated genes (1):
- gpx3 (glutathione peroxidase 3): implicated via orthology, IEA based on GPX3 (Hsa)
